astrocyte fate commitment
Mus musculus, Gene Ontology annotations

The commitment of a cells to a specific astrocyte fate and its restriction to develop only into an astrocyte.

Identifier: GO:0060018
Parent terms: is a glial cell fate commitment; part of astrocyte differentiation
Aspect: biological process
Evidence codes: IDA direct assay; IGI genetic interaction; IMP mutant phenotype

Genes annotated directly (4):
- Sox9 (SRY (sex determining region Y)-box 9): acts upstream of or within, IGI with Sox8 (occurs in retina; results in commitment to Mueller cell) PMID:19490914
- Gcm1 (glial cells missing homolog 1): acts upstream of or within, IDA (occurs in brain; results in commitment to astrocyte) PMID:14573516
- Tal1 (T cell acute lymphocytic leukemia 1): acts upstream of or within, IMP (occurs in spinal cord; results in commitment to astrocyte) PMID:16292311
- Sox8 (SRY (sex determining region Y)-box 8): acts upstream of or within, IGI with Sox9 (occurs in retina; results in commitment to Mueller cell) PMID:19490914
